Set: Myofibril (GO:0030016)
Species: Homo sapiens
Database: Enrichr library GO Cellular Component 2026
Set type: genes annotated to a Gene Ontology cellular component
Resource: http://www.geneontology.org/

Genes (26):
PSMA6 CAPN3 ARHGEF25 MYL7 PDE4DIP MYBPC3 DES TWF2 OBSCN MYL9 MYL1 TNNI3 MYL12B MYH2 MYL2 SCO2 MYH4 LMOD1 MYH7 LMOD2 TMOD1 TNNT2 SCO1 MYBPC1 MYH6
TWF1
